# GOMF_TRANSFORMING_GROWTH_FACTOR_BETA_RECEPTOR_ACTIVITY

Organism: Mus musculus
Source: MSigDB 2026.2.Mm, GO molecular function

transforming growth factor beta receptor activity

Members (10):
- Acvr1 (activin A receptor, type 1)
- Tgfbr3l (transforming growth factor, beta receptor III-like)
- Bmpr1b (bone morphogenetic protein receptor, type 1B)
- Bmpr2 (bone morphogenetic protein receptor type 2)
- Tgfbr3 (transforming growth factor, beta receptor III)
- Tgfbr1 (transforming growth factor, beta receptor I)
- Tgfbr2 (transforming growth factor, beta receptor II)
- Amhr2 (anti-Mullerian hormone type 2 receptor)
- Acvrl1 (activin A receptor, type II-like 1)
- Bmpr1a (bone morphogenetic protein receptor, type 1A)

Exact source: GO:0005024
